Organism: Homo sapiens
Source: Harmonizome dataset DisGeNET Gene-Disease Associations
Set type: disease
Association: gene-disease associations curated from genetic association studies
Measurement: genetic association by data aggregation from genome-wide association and other genetic association studies

Genes (11):
GCLM TGFB1 BTNL2 IL2RA IL6 IL1B CD28 HLA-DPB1 HLA-DRB1 TNF ACE

Gene list: Beryllium Disease
disease cluster belonging to disease group other (Genetic Association Database)
Link: https://www.disgenet.org/browser/0/1/0/C2350873
